# glycine-gated chloride ion channel activity

Organism: Gallus gallus
Source: Gene Ontology annotations
Aspect: molecular function
Evidence codes: IEA electronic annotation

Enables the transmembrane transfer of a chloride ion by a channel that opens when glycine has been bound by the channel complex or one of its constituent parts.

Genes annotated directly (1):
- GLRA3 (glycine receptor alpha 3): enables, IEA

Identifier: GO:0022852
Parent terms: is a chloride channel activity; is a transmitter-gated monoatomic ion channel activity; is a ligand-gated monoatomic anion channel activity
